Organism: Homo sapiens
Source: Enrichr library PheWeb 2019
Set type: genes mapped to variants associated with a trait
Resource: http://pheweb.sph.umich.edu/

Genes (15):
- ADGRL3 (adhesion G protein-coupled receptor L3)
- ELMO1 (engulfment and cell motility 1)
- EPDR1 (ependymin related 1)
- GPR141 (G protein-coupled receptor 141)
- GREM2 (gremlin 2, DAN family BMP antagonist)
- KIF6 (kinesin family member 6)
- KIRREL1 (kirre like nephrin family adhesion molecule 1)
- KYNU (kynureninase)
- LRRC8C (leucine rich repeat containing 8 VRAC subunit C)
- MMADHC (metabolism of cobalamin associated D)
- NME8 (NME/NM23 family member 8)
- NOS1AP (nitric oxide synthase 1 adaptor protein)
- SFRP4 (secreted frizzled related protein 4)
- SNX18 (sorting nexin 18)
- STAC (SH3 and cysteine rich domain)

Gene set: Convulsions
